Phenotype: normal viability during G0
Species: Schizosaccharomyces pombe
Database: PomBase single-locus phenotype annotations
Description: A cell population phenotype in which a normal proportion of cells in the population remains viable during G0 phase.
Identifier: FYPO:0007629
Synonyms: maintains viability in G0; normal cell population viability during G0; normal G0 maintenance; normal viability during cell quiescence; normal viability during quiescence; normal viability in G0
Parent terms: is a cell population viability

Genes whose perturbation gives this phenotype (21):
- atg13 (autophagy-associated protein kinase regulatory subunit Atg13): atg13delta (deletion, cell growth assay) PMID:34147496
- atg3 (autophagy-associated protein Atg3): atg3delta (deletion, cell growth assay) PMID:34147496
- atg5 (autophagy-associated protein Atg5): atg5delta (deletion, cell growth assay) PMID:34147496
- atg7 (activating enzyme Atg7p): atg7delta (deletion, cell growth assay) PMID:34147496
- atg8 (autophagy-associated protein Atg8): atg8delta (deletion, cell growth assay) PMID:34147496
- bdf2 (bromodomain-containing protein): bdf2delta (deletion, cell growth assay) PMID:35194019
- chp2 (heterochromatin (HP1) family chromodomain protein Chp2): chp2delta (deletion, cell growth assay) PMID:27984744; chp2delta (deletion, cell growth assay) PMID:27738016
- clr4 (histone lysine H3-K9 methyltransferase (Suv39) Clr4): clr4-Y451* (partial_amino_acid_deletion, Not assayed or wild type, cell growth assay) PMID:27738016; clr4-R126* (partial_amino_acid_deletion, Not assayed or wild type, cell growth assay) PMID:27738016; clr4delta (deletion, cell growth assay) PMID:27738016
- klp5 (kinesin-8 family plus-end directed microtubule motor Klp5): klp5-del (other, Not assayed or wild type, cell growth assay) PMID:27738016
- med31 (mediator complex subunit Med31): med31-ins (amino_acid_insertion, Not assayed or wild type, cell growth assay) PMID:27738016
- mts4 (proteasome regulatory particle base subunit RPN1): ptp1-1 (amino_acid_mutation, Not assayed or wild type, cell growth assay) PMID:41068765
- ndc80 (protein Ndc80): ndc80-R137N (amino_acid_mutation, Not assayed or wild type, cell growth assay) PMID:27738016; ndc80-R523L (amino_acid_mutation, Not assayed or wild type, cell growth assay) PMID:27738016; ndc80-P431L (amino_acid_mutation, Not assayed or wild type, cell growth assay) PMID:27738016
- pqr1 (ubiquitin-protein ligase E3): pqr1delta (deletion, cell growth assay) PMID:34147496
- raf2 (CLRC ubiquitin ligase complex subunit Raf2): raf2-G37V (amino_acid_mutation, Not assayed or wild type, cell growth assay) PMID:27738016
- reb1 (RNA polymerase I transcription termination factor/ RNA polymerase II transcription factor Reb1): reb1delta (deletion, cell growth assay) PMID:27738016
- rik1 (CLRC ubiquitin ligase complex WD repeat protein Rik1): rik1-T942K (amino_acid_mutation, Not assayed or wild type, cell growth assay) PMID:27738016; rik1-K812* (partial_amino_acid_deletion, Not assayed or wild type, cell growth assay) PMID:27738016; rik1delta (deletion, cell growth assay) PMID:27738016
- rpa12 (DNA-directed RNA polymerase I core subunit Rpa12): rpa12delta (deletion, cell growth assay) PMID:27738016
- sir2 (histone deacetylase, Sirtuin family, NAD-dependent Sir2): sir2delta (deletion, cell growth assay) PMID:27984744
- swi6 (heterochromatin (HP1) family chromodomain protein Swi6): swi6-T278K (amino_acid_mutation, Not assayed or wild type, cell growth assay) PMID:27738016; swi6-W293* (partial_amino_acid_deletion, Not assayed or wild type, cell growth assay) PMID:27738016; swi6delta (deletion, cell growth assay) PMID:27738016
- vtc2 (polyphosphate synthetase): vtc2delta (deletion, cell growth assay) PMID:34147496
- vtc4 (transporter chaperone complex subunit vtc4): vtc4delta (deletion, cell growth assay) PMID:34147496
